KLF17 (KLF transcription factor 17)
Homo sapiens, ChEA3 tissue library, upper GI

Content: genes co-expressed with the factor in samples of this tissue

Co-expressed genes (300):
PROS2P, PGGT1BP1, RP11-26H16.4, CTD-2015B23.2, RP4-781L3.1, ANKRD26P4, CPNE9, NPIPB8, TGM7, AC007325.3, AC023491.1, NLRP6, BMPR1AP1, HNRNPKP2, PPP1R14D, TAS1R1, RPTN, SLC43A1, RP4-725G10.3, TMSB4Y, HERC2P10, TLDC2, FCRLB, RP4-775C13.1, LY75-CD302,
IPO7P1, IL7, RPL23AP17, IL18R1, PDCD6IPP1, RP11-540D14.8, KCNG3, RP5-877J2.1, SLC43A3, MROH7-TTC4, DPY19L1P2, ZC3H11B, PIGCP1, AC009065.1, KLHL2P1, KCTD19, GNLY, ACTMAP, EEF1A1P3, TBX5, CTD-2554C21.1, PTPN18, TMEM170B, RP11-301M17.1, MTCO2P19,
AGTR1, STARD8, GTF2IRD2P1, IL24, SLC10A6, POM121B, PITX2, LRRC9, RP11-488C13.1, GPAT3, NICN1, PIK3R5, LATS2, PKHD1L1, ZNF324B, RP11-486M3.3, CHADL, LA16C-431H6.6, RP11-514O12.4, YIPF7, BBC3, CCN3, FZD4, HMGB1P20, NUS1P1,
RPS26P47, RPL21P108, SYS1-DBNDD2, SLC16A10, RP11-455G16.1, ENOSF1, ACOT8, RP11-395M19.1, RP11-83M16.3, LLPAC-136A2.1, RP11-504P24.5, SERPINA12, MTND2P11, VCPKMT, ICAM5, PRDM8, CILP, ZNF300P1, AC006116.20, ZNF738, TNFRSF9, STX1B, AC007318.5, DYNLT2, GCH1,
NDUFB1P2, ABHD14B, TPI1P1, ZNF319, KLF2P1, CCDC163, B3GALT4, PDE3B, RP5-994D16.12, TET1, LVRN, TAMM41, F8, KANSL1L, RPS26P3, TMT1A, CYP2B7P, RP11-290L1.4, BNIP3P28, IL2RA, TBC1D24, KLHDC7B, CGB1, MX2, MCHR2,
ATP6V0E2, MFAP3L, ZBTB25, RPL21P135, NAGS, AL513122.2, RNF135, ZNF486, TEX35, ASIC1, CORO6, PHYKPL, RP11-713H12.2, PVRIG, FGGY, PABPC1P3, POU3F3, TNFRSF10D, FFAR2, EGR4, METTL4, DDX39A, CDRT4, CYP2C9, TMEM229B,
ZNF766, RASA4DP, PTPN22, ARL11, DNASE1L1, PLB1, CLDN16, AP4S1, ZNF90, AC073465.3, NUP62, NEIL3, TUT1, P2RX1, BCL6B, SVIP, XCR1, PLPP7, MTCYBP14, RP13-198D9.4, BCL2A1, AC074141.3, ZNF16, RP11-211A18.2, DNPEP,
NSUN4, PLXDC2, RP11-174O3.3, GRAMD4P3, ARL17A, HYLS1, C4B_2, CXADR, SHF, PPP1R37, ZNF844, STMND1, PIGH, CPM, ZSCAN30, MTATP6P2, H3-5, PITPNB, ALKBH8, DNM1P47, CTC-539A10.7, NSRP1, TMEM74B, CD4, STX3,
RHBDL3, RGS18, METTL21A, VMAC, POU5F1, TGIF1, RPL7P53, CYP4V2, ALG14, ZNF428, SP140L, VN2R3P, NCBP2AS2, AC016712.2, DNAJC5G, GIMAP1, ACP2, CEP152, RP11-235D19.2, MPP4, LONRF3, PSMD10P2, MEFV, UBTFL8, DNM3,
TPMT, TLNRD1, AC145141.1, RBM7, DOK6, SLC19A2, NCR1, HMGN1P20, RP4-682C21.2, IMPG2, ZNF786, STARD6, RP11-162A23.5, UBASH3B, PIWIL4, TOR1AIP1, AC073052.1, AC005722.4, P2RX4, AC016909.2, CDC14A, CTD-3138B18.4, AFG2A, TNFSF14, RPS10P3,
RP11-44F14.1, CCT6A2P, RP11-390K5.1, MALT1, SPDYA, TOB1, GOT1L1, NAA16, RHEB, MAPK6P2, S100A4, ATP6V1G1P7, NOXO1, PMCHL2, CNN3, RP11-144C15.2, GRM6, APOBEC3F, TPK1, RP5-1065J22.2, KCNE4, ERP44, TXNDC15, RP11-522B15.1, RP11-26H16.1,
BRAT1, FER1L5, SDC2, LILRB4, CDS2, SEL1L2, MYO1F, ZNF321P, FOXI3, WHRN, STAG3L3, ALKAL2, PLK5, ASCC1, AC008686.1, CSF2RB, RASGRP4, SDAD1P1, ZNF648, AK6, RRM2B, QPCTL, RP11-80I15.1, CTCFL, NPFFR2
